Organism: Drosophila melanogaster
Source: FlyEnrichr library GO Biological Process GeneRIF Predicted zscore
Set type: genes predicted for the term from their co-expression with genes already linked to it

Genes (13):
Trf2, ADD1, Nup153, fs(1)h, Bub1, PDZ-GEF, H, Taf4, cos, hang, gro, Ino80, cg

Set: negative regulation of phosphorylation (GO:0042326)
